ANO4 (Homo sapiens): relations recorded in curated interaction databases

ANO4 interacts with ANO6 (BioGRID) [PMID 33961781]; ANO9 (BioGRID) [PMID 33961781]; C2orf49 (BioGRID) [PMID 33961781]; DNAJC18 (BioGRID) [PMID 33961781]; DNAJC30 (BioGRID) [PMID 33961781]; ENOSF1 (BioGRID) [PMID 33961781]; FBXL19 (BioGRID) [PMID 33961781]; H3-4 (IntAct/BioGRID) [PMID 30021884]; MIA2 (BioGRID) [PMID 33961781]; MIA3 (BioGRID) [PMID 33961781]; NCBP3 (IntAct) [PMID 26382858]; OSGEP (BioGRID) [PMID 33961781]; PPP1R15B (BioGRID) [PMID 33961781]; PREB (BioGRID) [PMID 33961781]; PWP2 (BioGRID) [PMID 33961781]; TP53RK (BioGRID) [PMID 33961781]; TPGS1 (BioGRID) [PMID 33961781]; TPRKB (BioGRID) [PMID 33961781]; VIRMA (BioGRID) [PMID 29507755].